# peripheral nervous system myelin formation

Organism: Danio rerio
Source: FishEnrichr library Phenotype GeneRIF Predicted zscore
Set type: genes predicted for the term from their co-expression with genes already linked to it

Genes (60):
adcyap1b, apc, appa, appb, arnt2, atp6ap2, atp6v1aa, cacna1aa, cacna1ab, cacng2a, camk2n1a, camk2n2b, ccdc136b, cdk5r1b, chd5, clcn2b, cldne, clstn1, cntn1b, cplx2a, crhb, diras1a, dkk3a, dmxl2, eno2,
fez1, ftr82, gabrb2a, gja1b, glra1, hsp70.3, hsp90aa1.2, kif1b, kif5aa, ldb2a, lurap1, map1b, mbpa, mlc1, mstna, mtbl, nxph1, olfm1a, oxt, pak1, rac3b, s100b, scn8aa, slc17a7a, slc1a2b,
slc4a4a, slc6a5, snap25a, sptan1, stmn4, synj1, tcf7l2, trim9, vamp2, zbtb4
